Organism: Danio rerio
Source: Gene Ontology annotations
Aspect: molecular function
Evidence codes: IEA electronic annotation

Genes annotated directly (1):
- arg1 (arginase 1): enables, IEA

Further genes annotated to more specific terms (3):
- allc (allantoicase)
- ddah2 (DDAH family member 2, ADMA-independent)
- padi2 (peptidyl arginine deiminase, type II)

GO term: hydrolase activity, acting on carbon-nitrogen (but not peptide) bonds, in linear amidines
Catalysis of the hydrolysis of any non-peptide carbon-nitrogen bond in a linear amidine, a compound of the form R-C(=NH)-NH2.
Identifier: GO:0016813
Parent terms: is a hydrolase activity, acting on carbon-nitrogen (but not peptide) bonds
Child terms with annotated genes: allantoicase activity (1); arginase activity (1); protein-arginine deiminase activity (1); dimethylargininase activity (1)
